GO0019905 syntaxin binding
Mus musculus, miEAA, miRWalk GO mature

microRNAs (29):
mmu-let-7b-5p, mmu-miR-103-3p, mmu-miR-107-3p, mmu-miR-124-3p, mmu-miR-136-5p, mmu-miR-149-5p, mmu-miR-15a-5p, mmu-miR-17-5p, mmu-miR-181a-5p, mmu-miR-190a-5p, mmu-miR-19b-3p, mmu-miR-223-3p, mmu-miR-24-3p, mmu-miR-26a-5p, mmu-miR-297a-5p, mmu-miR-29a-3p, mmu-miR-29b-3p, mmu-miR-29c-3p, mmu-miR-301b-3p, mmu-miR-324-3p, mmu-miR-33-5p, mmu-miR-340-5p, mmu-miR-34b-5p, mmu-miR-362-5p, mmu-miR-425-5p,
mmu-miR-541-5p, mmu-miR-758-3p, mmu-miR-7b-5p, mmu-miR-9-5p
